Transcription factor: Kdm5b (lysine demethylase 5B)
Species: Mus musculus
Database: TFLink, small- and large-scale evidence

Targets (3578):
1110004F10Rik, 1700001O22Rik, 1700018B08Rik, 1700028K03Rik, 1700056E22Rik, 1810049J17Rik, 2010109A12Rik, 2210418O10Rik, 2310022A10Rik, 2700049A03Rik, 3110021N24Rik, 3300002I08Rik, 4921504E06Rik, 4930447C04Rik, 4930503L19Rik, 4930522L14Rik, 4930556J24Rik, 4930558K02Rik, 4930579F01Rik, 4930595D18Rik, 4933424G06Rik, 5730596B20Rik, 6430550D23Rik, A230052G05Rik, A730015C16Rik,
A930004D18Rik, A930033H14Rik, AA986860, Aacs, Aadat, Aak1, Aamp, Aar2, Aars1, Aasdh, Aass, Abca8b, Abcb1b, Abcb8, Abcc5, Abcd3, Abhd12, Abhd17a, Abi2, Abl1, Ablim1, Ablim2, Abr, Acacb, Acad10,
Acad11, Acan, Acap3, Acat2, Acbd4, Acbd5, Ackr4, Acot8, Acox1, Acox3, Acp3, Acsl5, Actb, Actl6a, Actn3, Actr1b, Actr3, Acvr1b, Acvr2a, Acvrl1, Acyp2, Adad2, Adam15, Adam5, Adam9,
Adamts3, Adamts7, Adamts9, Adamtsl5, Adck1, Adcy1, Adcy3, Adgra1, Adgra2, Adgrb1, Adgrg5, Adgrg6, Adh7, Adra2b, Adrb1, Adsl, Adss1, Aebp2, Afap1l1, Afdn, Aff4, Afg3l1, Agap1, Agbl3, Agk,
Agmo, Ago3, Ago4, Agpat3, Agpat4, Agpat5, Ahcyl2, Ahdc1, AI182371, Aifm1, Aifm2, Aimp2, Airim, Ak9, Akap13, Akap9, Akip1, Akr1a1, Akr7a5, Akt3, Alad, Alcam, Aldh16a1, Aldh1a2, Aldh1l1,
Aldh6a1, Aldh7a1, Alg11, Alg13, Alg3, Alg9, Alkbh1, Alox5, Alox5ap, Als2, Amdhd2, Amer1, Amotl1, Amz1, Anapc1, Anapc10, Anapc13, Anapc2, Anapc4, Angpt2, Ank, Ank1, Ankhd1, Ankrd12, Ankrd13a,
Ankrd16, Ankrd24, Ankrd26, Ankrd33b, Ankrd34b, Ankrd37, Ankrd40, Ankrd44, Anks1b, Ankzf1, Ano4, Anp32a, Anp32b, Anp32e, Anxa2r2, Anxa4, Aoah, Ap1ar, Ap1g1, Ap1s1, Ap2b1, Ap3s2, Ap4s1, Ap5b1, Apbb3,
Apc, Apela, Apex1, Aph1a, Aph1b, Api5, Aplp1, Apobec3, Apobr, Apod, Apold1, Apoo, Appl2, Aqp11, Aqp6, Arap2, Arb2a, Arel1, Arf1, Arf2, Arfgap1, Arfrp1, Arhgap10, Arhgap11a, Arhgap20,
Arhgap21, Arhgap26, Arhgap44, Arhgdia, Arhgef10l, Arhgef11, Arhgef37, Arhgef4, Arid3c, Arid4a, Arid4b, Ark2c, Ark2n, Arl10, Arl16, Arl3, Arl5b, Arl8a, Armc10, Armc2, Armc9, Armcx2, Armh1, Arnt2, Arpc1a,
Arpc5, Arpc5l, Arpp19, Arpp21, Arrb1, Arrdc1, Arrdc5, Arsa, Arsk, Art3, Art4, Artn, Asap2, Asb15, Asb3, Asf1b, Ash1l, Ash2l, Asic5, Asl, Asns, Asxl3, Atad1, Ate1, Atf1,
Atf2, Atf7, Atf7ip, Atg12, Atg13, Atg2b, Atg4b, Atg9a, Atl1, Atm, Atosa, Atp13a1, Atp1b1, Atp2a2, Atp2c1, Atp5f1b, Atp5f1e, Atp5mc1, Atp5mc3, Atp5pf, Atp6v1a, Atp6v1h, Atp7b, Atraid, Atrx,
Atxn3, Atxn7l1, Atxn7l2, Axin1, Axin2, AY074887, Azi2, Azin1, B230217C12Rik, B2m, B3galnt2, B430305J03Rik, B4galnt2, B930094E09Rik, B9d2, Babam2, Bace2, Bach2, Bag4, Bahd1, Banp, Bap1, Barhl1, Barhl2, Baz1a,
Baz1b, Baz2a, BB014433, Bbip1, Bbof1, BC016579, BC024978, BC030500, BC034090, Bcar3, Bcas2, Bccip, Bckdha, Bckdk, Bcl10, Bcl11a, Bcl2, Bcl2l2, Bdh1, Bdnf, Becn1, Bhlhe23, Bhmt2, Bicc1, Bicdl1,
Bin2, Birc2, Birc3, Bivm, Blcap, Blm, Bloc1s6, Bltp3b, Blvra, Bmi1, Bmp6, Bmp8b, Bmyc, Bnc1, Bnc2, Bod1l, Bok, Bola1, Bola3, Bpifa2, Bptf, Braf, Brap, Brca2, Brd1,
Brd10, Brd3, Brd9, Brip1, Bspry, Btbd18, Btbd19, Btbd7, Btbd8, Btbd9, Btf3, Btn2a2, Btnl9, Bud23, Bud31, Bysl, Bzw1, Bzw2, Ca11, Ca2, Ca3, Ca7, Caap1, Cabcoco1, Cabin1,
Cabyr, Cacna1a, Cacna1c, Cacna1d, Cacna1e, Cacna2d2, Cacng1, Cacybp, Cad, Cadm1, Cadps2, Calb1, Calcr, Calm1, Calm2, Calm3, Caln1, Calr, Camkmt, Camta1, Cand1, Capn3, Capza1, Capzb, Carm1,
Carmil1, Cars1, Cartpt, Casc3, Casp2, Casp4, Casp8, Cast, Catsper2, Cbfa2t2, Cbfa2t3, Cbfb, Cblc, Cbr4, Cbx1, Ccdc116, Ccdc124, Ccdc127, Ccdc138, Ccdc141, Ccdc146, Ccdc148, Ccdc167, Ccdc169, Ccdc18,
Ccdc186, Ccdc47, Ccdc54, Ccdc60, Ccdc73, Ccdc77, Ccdc85a, Ccdc87, Ccdc9, Ccdc90b, Ccdc92, Ccna2, Ccnc, Ccnd2, Ccnd3, Ccndbp1, Ccni, Ccnk, Ccnl1, Ccnt2, Ccser1, Cct5, Cct6b, Cd1d1, Cd22,
Cd248, Cd6, Cdc123, Cdc14b, Cdc20, Cdc23, Cdc25a, Cdc25b, Cdc25c, Cdc26, Cdc40, Cdc42bpb, Cdc42bpg, Cdc42ep3, Cdc42ep4, Cdc50a, Cdc7, Cdca2, Cdca7, Cdca7l, Cdh2, Cdh3, Cdh7, Cdh8, Cdip1,
Cdk16, Cdk2ap1, Cdk5rap1, Cdk5rap3, Cdk8, Cdk9, Cdkal1, Cdkn1b, Cdkn2c, Cdv3, Cebpz, Cela1, Celf2, Celf6, Celsr2, Cenatac, Cenpe, Cenpl, Cenpp, Cenpt, Cenpu, Cenpv, Cep104, Cep162, Cep250,
Cep295, Cep350, Cep41, Cep43, Cep44, Cep55, Cep57, Cep76, Cep78, Cerkl, Cers2, Cers4, Cers6, Cert1, Ces1b, Cfap126, Cfap298, Cfap54, Cfap57, Cfap69, Cfap97, Cfh, Cflar, Cgas, Cggbp1,
Cgn, Ch25h, Champ1, Chchd1, Chchd3, Chd1, Chd2, Chd3, Chd7, Chd8, Chd9, Chek1, Chek2, Chid1, Chil4, Chka, Chmp1a, Chmp2b, Chmp3, Chn1, Chordc1, Chrac1, Chrdl2, Chrm2, Chrna9,
Ciao2b, Ciao3, Ciapin1, Ciart, Cib1, Cibar2, Cic, Cideb, Cimap3, Cimip3, Cirbp, Cisd2, Cited2, Ciz1, Ckap2l, Ckap5, Clasp1, Clca1, Clcn3, Clcn4, Cldn12, Cldn15, Cldn23, Clec2d, Clip1,
Clip2, Clk1, Cln3, Cln8, Clptm1l, Clta, Clu, Cmah, Cmklr1, Cnbd2, Cndp1, Cnep1r1, Cngb1, Cnih3, Cnn3, Cnot10, Cnot2, Cnot7, Cnot9, Cntf, Cntn2, Cntn5, Cntnap1, Cntnap4, Cntrl,
Coa4, Coa5, Coa7, Cobll1, Cog2, Cog4, Cog5, Col26a1, Col27a1, Col2a1, Col4a1, Col4a4, Col4a5, Col4a6, Col5a1, Col8a1, Commd1, Commd4, Commd6, Commd8, Copa, Copb1, Copg1, Copg2, Cops3,
Cops7b, Cops8, Cops9, Coq5, Coq6, Coq9, Coro1a, Coro1c, Coro2b, Cox11, Cox6b1, Cox7a1, Cox7b2, Coxfa4, Cpap, Cpeb2, Cpeb3, Cpne8, Cpox, Cpsf1, Cpt2, Cpxm2, Cr1l, Crabp2, Crat,
Crbn, Crcp, Creb3, Creb3l2, Crebrf, Crebzf, Creld1, Crim1, Crip3, Cript, Crispld2, Crlf1, Crlf3, Crls1, Crocc, Crxos, Cry2, Crybb1, Crybb3, Cryl1, Cryzl1, Csde1, Cse1l, Csmd1, Csnk1e,
Csnk2a1, Csrnp1, Cstad, Ctbs, Ctc1, Ctcf, Ctdsp1, Ctdspl, Ctdspl2, Cth, Ctnnal1, Ctnnd1, Ctnnd2, Ctps1, Ctps2, Ctr9, Ctrl, Ctsd, Ctsh, Cul3, Cul4a, Cul7, Cux1, Cwc22, Cwc27,
Cyb561, Cyb561d1, Cyb5b, Cyb5d2, Cyb5r1, Cyb5r2, Cycs, Cygb, Cyp1a1, Cyp26c1, Cyp4b1, D430019H16Rik, D5Ertd579e, D930048N14Rik, Dab2ip, Dach2, Dact3, Dap3, Dapl1, Dbi, Dbndd2, Dbp, Dbt, Dcaf10, Dcaf11,
Dcaf13, Dcaf17, Dcaf5, Dcaf8, Dck, Dclk2, Dclre1a, Dcp2, Dctd, Dctn1, Dctn6, Dctpp1, Dcun1d1, Ddb1, Ddt, Ddx1, Ddx19a, Ddx23, Ddx25, Ddx27, Ddx4, Ddx46, Ddx47, Ddx55, Ddx60,
Dedd, Defb46, Dek, Dele1, Dennd10, Dennd2b, Depdc5, Dffb, Dgki, Dgkz, Dguok, Dhrs7, Dhx15, Dhx30, Dhx32, Dhx35, Dhx36, Dhx38, Dhx40, Dhx8, Dhx9, Diablo, Dicer1, Dido1, Dip2c,
Diras2, Disc1, Disp1, Dkc1, Dlc1, Dld, Dlg5, Dlgap3, Dlgap4, Dll4, Dlx2, Dlx3, Dlx4, Dlx6, Dmd, Dmgdh, Dmpk, Dmrta2, Dmxl1, Dnaaf19, Dnaaf5, Dnaaf6, Dnah2, Dnah6, Dnai4,
Dnajb2, Dnajb6, Dnajc19, Dnajc27, Dnajc3, Dnajc30, Dnajc6, Dnajc7, Dnase2b, Dnm1, Dnm2, Dnmt3l, Dnpep, Doc2a, Dock4, Dohh, Dolpp1, Dpcd, Dpf1, Dpf2, Dpm1, Dpm2, Dpp4, Dpp6, Dpp7,
Dpp8, Dpy19l1, Dpy19l3, Drc1, Drc10, Drc3, Drg2, Drosha, Dsel, Dsn1, Dst, Dstyk, Dtnb, Dtnbp1, Dtwd1, Dus1l, Dus2, Dus4l, Dusp10, Dusp12, Dusp16, Dusp18, Dusp26, Dusp5, Dux,
Dvl1, Dync1i1, Dynlrb2, Dysf, Dzank1, Dzip1, E130114P18Rik, E130116L18Rik, Ebag9, Ebf1, Ebf4, Ebna1bp2, Ece2, Ecel1, Ech1, Eci2, Eci3, Ect2, Ect2l, Edaradd, Edc4, Edf1, Edrf1, Eef1a1, Eef1akmt2,
Eef1akmt3, Eef1akmt4, Eef1b2, Eef1d, Eeig1, Eepd1, Efcab3, Efcab7, Efcc1, Efna1, Efna5, Efnb2, Efr3a, Efs, Eftud2, Egfem1, Egr2, Ehhadh, Ei24, Eif1b, Eif2ak4, Eif2b2, Eif2b5, Eif2s1, Eif3j1,
Eif4a3, Eif4e, Eif4e3, Eif4g1, Eif4g3, Elac1, Elf2, Elfn2, Ell, Elmod2, Eln, Eloc, Elovl2, Elovl4, Elovl5, Elp3, Elp4, Elp6, Emc1, Emilin2, Eml6, Emp1, Enah, Enkur, Enpp1,
Enpp3, Entpd2, Entrep2, Entrep3, Eny2, Eomes, Ep400, Epb41l5, Epha6, Ephb6, Ephx4, Epm2aip1, Epn3, Erbb2, Ercc4, Ercc8, Erg28, Ergic1, Ergic3, Erlec1, Erlin1, Ermp1, Erp29, Esco1, Esf1,
Espl1, Esrp2, Esrra, Esx1, Etfa, Etfdh, Ethe1, Etl4, Etv5, Evi5l, Ewsr1, Exd1, Exo1, Exoc8, Exosc1, Exosc5, Exosc7, Eya1, Ezh1, Ezh2, F3, Fads2, Fam111a, Fam114a2, Fam124a,
Fam131b, Fam135a, Fam13b, Fam13c, Fam151b, Fam161a, Fam161b, Fam162a, Fam163b, Fam171b, Fam184a, Fam193a, Fam217b, Fam222b, Fam227a, Fam227b, Fam234b, Fam241b, Fam3c, Fam43a, Fam47e, Fam53b, Fam76a, Fam76b, Fam81a,
Fam90a1b, Fam98c, Fanca, Fancc, Fancd2os, Fancf, Fastk, Fastkd1, Fastkd2, Fbl, Fblim1, Fbn2, Fbxl12, Fbxl13, Fbxl15, Fbxl19, Fbxl5, Fbxo24, Fbxo25, Fbxo27, Fbxo30, Fbxo47, Fbxo48, Fbxo7, Fbxw2,
Fbxw4, Fbxw9, Fcsk, Fdps, Fem1a, Fermt1, Fez1, Ffar4, Fgd5, Fgf14, Fgf5, Fgfr1, Fh1, Fhad1, Fhdc1, Fhip1a, Fhip1b, Fhl5, Fibcd1, Fignl2, Fimp1, Fis1, Fkbp11, Fkbp15, Fkbp2,
Fkbp4, Flcn, Fli1, Flrt2, Flt3, Fmn1, Fnbp1, Fnbp4, Fndc11, Fnta, Foxe3, Foxf1, Foxi3, Foxj1, Foxm1, Foxn2, Foxo4, Foxp4, Fpgs, Frem1, Frmd5, Frrs1l, Frs3, Fscn1, Fscn3,
Fst, Ftcd, Fto, Fubp1, Fus, Fut10, Fxr1, Fxyd4, Fxyd5, Fyb1, Fzd1, G3bp2, Gab1, Gab2, Gabpb2, Gabrp, Gadd45g, Galk2, Galnt12, Galnt14, Galnt17, Galnt18, Galnt2, Galt, Ganab,
Gapdhs, Gar1, Garin1a, Garin5b, Garnl3, Gars1, Gas2, Gas2l3, Gask1b, Gast, Gata3, Gatad2a, Gatad2b, Gatd1, Gba2, Gbf1, Gcc2, Gcdh, Gcn1, Gdap1, Gdi2, Gemin2, Gen1, Gfpt1, Gfra1,
Gfra2, Gfra4, Gga3, Ggact, Ggt1, Ggt7, Ggta1, Ghdc, Ghrh, Gid4, Gid8, Gigyf2, Gimap9, Ginm1, Gins1, Gins2, Gipc1, Git2, Gja3, Gja8, Gjb1, Gjc3, Gkap1, Gle1, Glg1,
Glis1, Glis2, Glrx5, Glt8d2, Glul, Gm10306, Gm10308, Gm10382, Gm10549, Gm10642, Gm10643, Gm10644, Gm10699, Gm10715, Gm10717, Gm10718, Gm10719, Gm10720, Gm10722, Gm10800, Gm10837, Gm10840, Gm10961, Gm11168, Gm14401,
Gm20517, Gm20521, Gm20695, Gm20696, Gm21738, Gm21985, Gm26566, Gm26596, Gm26620, Gm26965, Gm28044, Gm28778, Gm29394, Gm29609, Gm2a, Gm38392, Gm43517, Gm43720, Gm43738, Gm4791, Gm4792, Gm49486, Gm5134, Gm5447, Gm5468,
Gm5475, Gm5617, Gm973, Gm9955, Gmip, Gmpr, Gnao1, Gnas, Gnb1, Gnb2, Gng12, Gnl2, Gnpat, Gnptg, Golga5, Golga7, Golt1b, Gorasp2, Got1l1, Gpat4, Gpatch11, Gpatch4, Gpc2, Gpc5, Gpd2,
Gphb5, Gphn, Gphr, Gpld1, Gpr107, Gpr137c, Gpr153, Gpr176, Gpr27, Gpr83, Gpsm1, Gpsm2, Gpt2, Gpx1, Gramd1a, Gramd2a, Grb10, Grcc10, Greb1, Grhl2, Grid2, Grin2b, Grin3a, Grip1, Grk4,
Grm6, Grn, Grp, Grtp1, Gsdma3, Gspt1, Gsr, Gsta3, Gstm1, Gtf2a1, Gtf2a2, Gtf2e1, Gtf2e2, Gtf2f2, Gtf2h1, Gtf2i, Gtf2ird1, Gtf3c2, Gtf3c6, Gtpbp2, Gtpbp8, Gucy1a1, Gulp1, Gusb, Gypa,
Gys1, H13, H1f3, H1f5, H2ac11, H2ac13, H2ac22, H2ac23, H2ac4, H2ac6, H2ac7, H2ac8, H2ax, H2bc12, H2bc21, H2bc9, H2bl1, H3c2, Hadhb, Hap1, Hapln2, Harbi1, Hat1, Haus2, Haus6,
Hax1, Hcrtr2, Hdac5, Hdac6, Hdac7, Hdhd2, Hdlbp, Heatr5b, Heatr6, Hectd2, Hectd3, Hecw1, Hecw2, Helq, Helz, Hepacam2, Herc3, Herpud1, Herpud2, Hey2, Heyl, Hgd, Hhex, Hhip, Hint2,
Hist1h2ap, Hivep2, Hmces, Hmcn1, Hmcn2, Hmga2, Hmgb1, Hmgb2, Hmgcr, Hmgcs1, Hmgxb4, Hmox1, Hnf1b, Hnrnpa3, Hnrnpab, Hnrnpd, Hnrnpf, Hnrnpu, Hnrnpul2, Hoatz, Homer1, Hook1, Hook3, Hopx, Hormad1,
Hormad2, Hoxa1, Hoxa7, Hoxb4, Hoxb6, Hoxb7, Hoxc5, Hoxc8, Hoxc9, Hoxd1, Hoxd3, Hp1bp3, Hpse, Hras, Hs2st1, Hs3st5, Hs6st1, Hs6st3, Hsd17b14, Hsf2bp, Hspa5, Hspa8, Hspb1, Hspe1, Htr1b,
Htra2, Htra3, Htra4, Hvcn1, Hyal1, Hydin, Hyou1, Ica1, Id4, Idh2, Idh3a, Idua, Iffo1, Ifi30, Ifit2, Ifitm3, Ifnar2, Ift122, Ift172, Ift20, Ift27, Ift46, Ift56, Ift57, Ift80,
Ift81, Ift88, Igdcc3, Igfbp2, Igsf23, Ik, Ikbip, Ikbkb, Il11ra1, Il17rd, Il20ra, Il3ra, Il6st, Immp1l, Immp2l, Imp3, Imp4, Impact, Ing1, Ing2, Ing3, Ing4, Inhca, Inip, Ino80d,
Inpp4a, Inpp4b, Inpp5d, Insig1, Insrr, Ints6, Ip6k1, Ipmk, Ipo9, Iqsec3, Irf2bp1, Irf5, Irf6, Irf8, Irs2, Irx6, Ism1, Ism2, Isy1, Isyna1, Itfg1, Itga7, Itgav, Itgb1bp1, Itgb3bp,
Itm2b, Itm2c, Itpk1, Jade1, Jak3, Jarid2, Jkamp, Jmjd1c, Jmjd8, Jtb, Kat14, Kat6b, Kat8, Katnal1, Katnal2, Katnip, Kbtbd4, Kbtbd6, Kcmf1, Kcna4, Kcnb2, Kcnd2, Kcne2, Kcnh3, Kcnh5,
Kcnh6, Kcnip1, Kcnip3, Kcnip4, Kcnj14, Kcnj16, Kcnk10, Kcnk15, Kcnk6, Kcnq2, Kcnt1, Kcnt2, Kcp, Kctd1, Kctd13, Kctd18, Kctd21, Kdelr1, Kdm1a, Kdm3a, Kdm4d, Khsrp, Kiaa0895, Kif15, Kif18a,
Kif18b, Kif19a, Kif24, Kif26b, Kif2c, Kif5a, Kif9, Kifbp, Kifc3, Kirrel3, Kiss1r, Kitl, Kiz, Klc2, Klc3, Klf12, Klf3, Klhdc1, Klhdc10, Klhdc3, Klhdc4, Klhl18, Klkb1, Klrd1, Kmt2a,
Kmt2d, Kmt5b, Kmt5c, Knstrn, Kntc1, Kpna7, Krit1, Krt13, Krt18, Krtap4-2, Ktn1, Kxd1, Kyat3, L3hypdh, L3mbtl1, L3mbtl2, L3mbtl3, Lactb2, Lama1, Lama2, Lamb1, Lamb2, Lamb3, Lamc2, Lamtor2,
Lamtor3, Lamtor4, Large2, Larp7, Las1l, Lats2, Ldhd, Ldlr, Lemd1, Leng8, Lepr, Leprotl1, Lgals4, Lgi4, Lhfpl2, Lhx3, Lhx4, Lig1, Lig4, Limd2, Lin28b, Lin52, Lin7b, Lin9, Lingo2,
Lingo3, Litaf, Llph, Lman2, Lmbrd1, Lmna, Lmo2, Lnpk, Lnx1, Lonrf2, Lpar1, Lrba, Lrch4, Lrp2, Lrp3, Lrp8, Lrpprc, Lrrc15, Lrrc2, Lrrc23, Lrrc32, Lrrc40, Lrrc41, Lrrc45, Lrrc56,
Lrrc57, Lrrc7, Lrrc75b, Lrrc8c, Lrrc8e, Lrrc9, Lrrfip2, Lrriq4, Lrrn2, Lsm14a, Lsm14b, Lsm3, Lsm7, Lsmem1, Lss, Ltbp1, Ltbp2, Ltbr, Ltf, Ltk, LTO1, Luc7l, Luc7l2, Luc7l3, Lxn,
Lypd6b, Lyrm1, Lyve1, Lzts2, Lzts3, Macrod2, Macroh2a1, Mad2l1, Maea, Mafb, Mageb3, Magi1, Magi2, Magi3, Magoh, Maml1, Maml2, Man1b1, Man1c1, Manba, Manbal, Manea, Map1a, Map2k7, Map3k10,
Map3k4, Map3k5, Map4k4, Map4k5, Map6, Map7, Mapda, Mapk11, Mapk1ip1, Mapk6, Mapk7, Mapk8, Mapkapk2, Mapre2, Marchf1, Marchf11, Marchf3, Marchf7, Marchf8, Maskbp3, Mast1, Mast4, Mastl, Matk, Matn2,
Matn3, Matr3, Mavs, Mbnl1, Mbtd1, Mbtps2, Mcat, Mcc, Mccc1, Mcfd2, Mcidas, Mcm10, Mcm6, Mcm8, Mcm9, Mcmbp, Mcoln3, Mcrip1, Mcts2, Mdfi, Mdga2, Me3, Mecp2, Med12l, Med14,
Med17, Med20, Med24, Med28, Med29, Med8, Mef2c, Meig1, Meiosin, Meis2, Memo1, Meox2, Mepce, Mertk, Mest, Metap1d, Mettl1, Mettl13, Mettl15, Mettl2, Mettl24, Mettl25, Mettl28, Mettl4, Mettl5,
Mettl6, Mettl9, Mex3b, Mex3c, Mfap1a, Mfap1b, Mfap2, Mfsd11, Mfsd12, Mga, Mgat1, Mgat2, Mgat5, Mgat5b, Mia3, Mical1, Mien1, Mier1, Mier3, Miga2, Mindy3, Mis18a, Mkx, Mlec, Mlh1,
Mllt10, Mlxipl, Mmaa, Mmadhc, Mmp21, Mmp25, Mmp8, Mms19, Mms22l, Mnat1, Mnd1, Mnmip1, Mns1, Mnt, Mnx1, Moap1, Mob1b, Mocs3, Mon1b, Mon2, Morc2a, Morc3, Morn1, Morn2, Mov10,
Mov10l1, Mpc2, Mpi, Mpp1, Mpv17l, Mre11a, Mrpl10, Mrpl15, Mrpl18, Mrpl19, Mrpl23, Mrpl30, Mrpl32, Mrpl39, Mrpl44, Mrpl45, Mrpl48, Mrpl49, Mrpl51, Mrpl52, Mrpl58, Mrps12, Mrps18a, Mrps18c, Mrps7,
Mrrf, Ms4a15, Msh3, Msi1, Msl3, Msrb2, Msrb3, Mt2, Mtbp, Mtch1, Mtch2, Mtcl2, Mterf4, Mtf2, Mtg1, Mtg2, Mthfsd, Mtif2, Mtmr14, Mtnap1, Mtnd1, Mtnd2, Mtnd5, Mtnd6, Mtpn,
Mtrf1l, Mtrr, Mttp, Mtus1, Mtx1, Mtx3, Muc19, Mvd, Mxd4, Mxra8, Myb, Mybbp1a, Mycbp, Mycbp2, Myd88, Myef2, Myg1, Myh10, Myl12a, Myl3, Myl4, Myl6, Myl6b, Mymx, Mynn,
Myo15b, Myo19, Myo1b, Mypop, Myrip, Mysm1, Myt1, Myzap, N4bp2, N4bp2l2, Naa15, Naa25, Naa30, Naa60, Naaa, Naca, Nadk2, Nadsyn1, Naglu, Nalcn, Nans, Nap1l3, Nap1l4, Naprt, Nat9,
Nav1, Nav2, Nbea, Nbeal1, Nbl1, Nbr1, Ncam2, Ncapd2, Ncapg, Ncbp2, Nckap5, Ncmap, Ncoa2, Ncoa4, Ncoa6, Ncor2, Ncstn, Ndel1, Ndrg4, Ndst1, Ndufa11, Ndufa12, Ndufa2, Ndufa5, Ndufab1,
Ndufaf2, Ndufaf3, Ndufaf4, Ndufaf5, Ndufaf6, Ndufaf7, Ndufb2, Ndufs1, Ndufs3, Ndufs6, Ndufs8, Neil3, Nek1, Nek7, Nek9, Nell1, Nell2, Net1, Neu2, Neurl1b, Neurod1, Nf1, Nfatc4, Nfia, Nfib,
Nfic, Nfix, Nfkb1, Nfkbia, Nfkbid, Nfs1, Nfxl1, Nfya, Nherf1, Nhsl1, Niban2, Niban3, Nipal2, Nipal3, Nit1, Nit2, Nkain1, Nkain2, Nkain4, Nkapl, Nkd1, Nkiras1, Nkiras2, Nktr, Nkx2-1,
Nkx2-2, Nkx2-3, Nle1, Nlgn1, Nlrc3, Nlrx1, Nme2, Nmnat2, Nmnat3, Nmt2, Noazfp, Noc3l, Noc4l, Nod1, Nol11, Nol4l, Nop16, Nop56, Nop58, Nosip, Noxo1, Npas2, Npat, Npepps, Npffr2,
Nphs1, Npm1, Npnt, Npr2, Nprl3, Npy2r, Nr2c1, Nr3c2, Nr4a3, Nr5a1, Nrbf2, Nrdc, Nrf1, Nrg1, Nrg3, Nrip1, Nrp2, Nrsn2, Nrxn1, Nrxn2, Nrxn3, Nsd3, Nsl1, Nsmce1, Nsun2,
Nsun6, Nt5c, Nt5c3, Nt5dc1, Nt5m, Ntmt1, Ntn1, Ntn4, Ntng2, Ntrk2, Nuak2, Nucb1, Nucks1, Nudcd3, Nudt19, Nudt5, Nudt9, Nufip2, Nup133, Nup160, Nup205, Nup214, Nup35, Nup37, Nup43,
Nup54, Nup62cl, Nup85, Nup93, Nus1, Nutm1, Nwd2, Nxpe3, Nxt1, Oat, Oaz1, Obi1, Obsl1, Ocln, Odad3, Odf2, Odr4, Ofd1, Ogfod1, Ogfod2, Ogfrl1, Ogg1, Ola1, Omp, Onecut3,
Oplah, Oprd1, Or2b11, Or2t43, Or5j1, Orai2, Orc1, Ormdl1, Osbpl10, Osbpl3, Osbpl6, Osbpl9, Oser1, Osgep, Osmr, Ostm1, Otop1, Otub2, Otud4, Otud6a, Otud7b, Oxsr1, P2rx3, P2rx7, P3h1,
P3h4, P4ha3, P4hb, Pa2g4, Pabpc6, Pacrgl, Paf1, Pafah1b1, Pafah1b3, Pag1, Paics, Paip2, Palld, Palm, Pals1, Pam, Pank1, Panx2, Papolb, Papss1, Pard3, Pard3b, Parp12, Parp6, Parp9,
Parpbp, Parva, Patz1, Pax2, Pax3, Pax6, Paxip1, Paxx, Pbk, Pbrm1, Pbx3, Pcbp3, Pcdh1, Pcdh10, Pcdh17, Pcdh18, Pcdha11, Pcdha9, Pcdhgb7, Pcid2, Pcif1, Pcmt1, Pcnt, Pcnx4, Pcolce,
Pcsk1, Pcsk4, Pcsk6, Pctp, Pcyox1l, Pcyt1b, Pdcd11, Pdcd2, Pdcd4, Pde3b, Pde4c, Pde4d, Pde5a, Pde6d, Pde8b, Pde9a, Pdgfa, Pdgfc, Pdgfd, Pdgfra, Pdia6, Pdk1, Pdk4, Pdlim3, Pds5b,
Pdss2, Pdxdc1, Pdzd2, Pdzd4, Pdzk1ip1, Pdzrn3, Peak1, Pecam1, Peli1, Penk, Pepd, Perp, Pet117, Pex12, Pfdn5, Pfkfb3, Pfkl, Pfkp, Pfn2, Pgam5, Pgap2, Pgbd5, Pgk1, Pgpep1l, Pgrmc1,
Phactr2, Phax, Phc3, Pheta1, Phf10, Phf14, Phf21a, Phf21b, Phf3, Phf7, Phf8, Phip, Phkg2, Phlda3, Phldb1, Phlpp1, Phospho1, Phospho2, Phtf2, Phyh, Phyhip, Phyhipl, Pianp, Pias2, Pias3,
Pibf1, Pick1, Pid1, Pidd1, Piezo2, Pigb, Pigc, Pign, Pigt, Pigv, Pih1d1, Pik3ap1, Pik3ca, Pik3cg, Pik3r2, Pin1, Pip4k2a, Pip5kl1, Pipox, Pisd, Pitpnb, Pitpnm2, Pitx2, Pitx3, Piwil2,
Pja2, Pkd1l2, Pkd2, Pkib, Pknox1, Pknox2, Pkp3, Pkp4, Pla1a, Pla2g12a, Pla2g3, Pla2g4f, Pla2g6, Plaa, Plaat5, Plac8, Plagl1, Plb1, Plcd4, Pld3, Plec, Plekha4, Plekha8, Plekhh2, Plekhh3,
Plekhm2, Plk2, Plod3, Plp2, Plpp4, Plpp5, Plppr5, Plrg1, Plscr2, Plvap, Plxnd1, Pmepa1, Pmp22, Pmpcb, Pms2, Pnkd, Pnma1, Pnma2, Pnpo, Pnrc1, Pnrc2, Poc1b, Podnl1, Pofut2, Pofut4,
Pogk, Poglut2, Pogz, Poldip3, Pole, Polg, Poli, Poll, Polr1a, Polr1b, Polr2a, Polr2f, Polr2i, Polr2m, Polr3a, Polr3c, Polr3f, Polr3g, Polr3h, Polr3k, Pom121, Pomgnt1, Pou2f1, Pou2f2, Pou3f4,
Pou4f3, Pou6f1, Ppa2, Ppan, Ppara, Ppcs, Ppdpf, Ppig, Ppil2, Ppil4, Ppm1d, Ppm1g, Ppp1r15a, Ppp1r15b, Ppp1r16a, Ppp1r21, Ppp1r35, Ppp1r36, Ppp1r3e, Ppp1r42, Ppp1r8, Ppp1r9a, Ppp2r2d, Ppp2r5a, Ppp3cc,
Ppp4r4, Ppp6r1, Prag1, Prc1, Prdm6, Prdm9, Prdx1, Preb, Prelid1, Prepl, Prickle1, Prim2, Primpol, Prkaa1, Prkaa2, Prkacb, Prkag1, Prkag3, Prkar2b, Prkcb, Prkcd, Prkcz, Prkg1, Prkg2, Prkrip1,
Prkx, Prm2, Prmt9, Prom1, Proser1, Prpf3, Prpf38a, Prpf38b, Prr15l, Prr16, Prr23a2, Prr23a3, Prr36, Prr5, Prrc2b, Prrg2, Prrg4, Prrx2, Prss16, Prss45, Prss46, Prtn3, Prune1, Psat1, Psd,
Psd2, Psip1, Psma2, Psma5, Psma7, Psmb4, Psmc2, Psmc3, Psmc3ip, Psmc5, Psmd1, Psmd11, Psmd12, Psmd13, Psmd3, Psmd9, Psme1, Psme3, Psph, Pspn, Pstk, Pstpip1, Ptcd3, Ptch2, Ptdss2,
Ptgdr, Ptger3, Ptges2, Ptgr3, Pth2r, Ptk2, Ptov1, Ptp4a1, Ptp4a3, Ptpa, Ptpdc1, Ptpn3, Ptpn4, Ptpn5, Ptpn6, Ptpra, Ptprg, Pttg1ip, Puf60, Pum2, Pum3, Pus10, Pus3, Pusl1, Pvr,
Pwp2, Pwwp2a, Pxdc1, Pxmp2, Pxn, Pycr2, Pygo1, Pym1, Pyurf, Qng1, Qsox1, R3hdm2, Rab11a, Rab11fip5, Rab12, Rab14, Rab22a, Rab23, Rab31, Rab33a, Rab34, Rab3b, Rab4b, Rab7b, Rabgap1l,
Rabgef1, Rabl3, Rad17, Rad51ap2, Rad52, Rad54l, Rad9b, Rai1, Rala, Ralgds, Ralgps2, Ramac, Ranbp9, Rap1gds1, Rapgef2, Rapgef3, Rara, Rarres1, Rasal1, Rasef, Rasgef1b, Rasgrf1, Rasl11a, Rasl11b, Rassf1,
Rassf2, Raver2, Rb1, Rbbp9, Rbck1, Rbfox2, Rbl1, Rbm11, Rbm15, Rbm15b, Rbm17, Rbm18, Rbm19, Rbm26, Rbm27, Rbm39, Rbm46, Rbm48, Rbm5, Rbm6, Rbpj, Rbpms, Rc3h2, Rcbtb1, Rcbtb2,
Rcor2, Rdh10, Rdh11, Rdh12, Recql, Recql4, Recql5, Reep5, Reep6, Relch, Rell1, Renbp, Rerg, Rev1, Rev3l, Rexo1, Rfc2, Rfc4, Rfx3, Rfx7, Rgl1, Rgp1, Rgs12, Rgs17, Rgs20,
Rgs7, Rhbdl3, Rhd, Rhoa, Rhobtb1, Rhot1, Ribc2, Ric8b, Rictor, Rida, Rif1, Rigi, Riiad1, Rimbp2, Rimklb, Riok2, Riok3, Ripor2, Ripply3, Rit1, Rmdn2, Rmi2, Rmnd1, Rmp64, Rnf123,
Rnf13, Rnf135, Rnf145, Rnf146, Rnf17, Rnf170, Rnf182, Rnf19a, Rnf2, Rnf20, Rnf207, Rnf212, Rnf214, Rnf215, Rnf38, Rnf4, Rnf8, Rnft1, Rngtt, Rnmt, Rnpep, Ro60, Robo1, Robo2, Rock1,
Romo1, Rpa1, Rpa3, Rpap1, Rpf1, Rpf2, Rpgrip1, Rpl14, Rpl15, Rpl18, Rpl22l1, Rpl27, Rpl27a, Rpl3, Rpl34, Rpl37a, Rpl4, Rpl5, Rpl6, Rpl7, Rpl7a, Rpl9, Rpn1, Rpn2, Rprd2,
Rps12, Rps14, Rps15a, Rps19bp1, Rps20, Rps21, Rps26, Rps27, Rps29, Rps6, Rps6kc1, Rps9, Rptor, Rragc, Rragd, Rreb1, Rrm2, Rrm2b, Rrn3, Rrp1, Rrp12, Rrp36, Rrp9, Rrs1, Rsad1,
Rsbn1l, Rsf1, Rskr, Rsl1, Rsl24d1, Rsph3b, Rspo2, Rspry1, Rsrc1, Rsrc2, Rsrp1, Rtn4rl1, Rtraf, Rubcn, Rundc3a, Runx1t1, Runx2, Rusc2, Rusf1, Ruvbl2, Rxylt1, Ryr3, S100a10, S1pr2, Sack1d,
Sack1h, Sacs, Safb, Sall2, Samd14, Samd4, Sap30bp, Sarnp, Sars2, Sass6, Sat1, Satb1, Satb2, Sav1, Saxo2, Saxo5, Sbds, Sbf1, Sbk2, Sbno1, Scap, Scarf1, Scd2, Scg3, Schip1,
Scml4, Scn8a, Scoc, Scp2, Scrib, Scrn3, Sdad1, Sdf2, Sdf4, Sdha, Sdhaf3, Sdk1, Sec11a, Sec13, Sec14l1, Sec24a, Sec24d, Sec31b, Sec61a2, Secisbp2, Selenof, Sema4b, Sema4c, Sema6c, Senp1,
Senp3, Sepsecs, Septin3, Septin9, Serac1, Serhl, Serpinb1a, Serpinb9b, Serpine2, Serpini1, Sertad2, Sertm1, Sestd1, Set, Setd2, Setd3, Setd7, Sf1, Sfi1, Sfpq, Sfrp4, Sfswap, Sgcd, Sgip1, Sgk1,
Sgms1, Sgo2, Sgo2b, Sgpl1, Sh2b3, Sh3bgrl2, Sh3gl3, Sh3rf3, Shank3, Shb, Shc2, Shc3, Shc4, Shisa3, Shisa6, Shisal2b, Shld2, Shmt1, Shox2, Shroom3, Shtn1, Sidt1, Sidt2, Sigirr, Siglecl2,
Sigmar1, Sim2, Sinhcaf, Sirt1, Sirt3, Sirt6, Sirt7, Siva1, Six1, Six5, Ska1, Skil, Sla, Slc12a2, Slc12a4, Slc12a6, Slc16a14, Slc16a3, Slc16a6, Slc18a1, Slc18b1, Slc22a21, Slc22a23, Slc22a4, Slc23a2,
Slc23a4, Slc24a2, Slc24a4, Slc25a12, Slc25a16, Slc25a25, Slc25a31, Slc25a36, Slc25a4, Slc25a43, Slc25a44, Slc25a5, Slc26a9, Slc27a2, Slc2a3, Slc30a2, Slc30a9, Slc33a1, Slc33a2, Slc34a2, Slc35a1, Slc35a3, Slc35a5, Slc35d1, Slc35e2,
Slc35h1, Slc37a3, Slc38a1, Slc38a12, Slc38a6, Slc38a7, Slc39a1, Slc39a10, Slc39a13, Slc39a4, Slc39a8, Slc3a2, Slc40a1, Slc41a2, Slc44a1, Slc44a2, Slc45a3, Slc4a1, Slc4a1ap, Slc4a2, Slc4a5, Slc5a3, Slc5a6, Slc60a2a, Slc66a3,
Slc6a20a, Slc6a3, Slc71a2, Slc7a10, Slc7a14, Slc7a2, Slc8a3, Slc8b1, Slc9a1, Slc9a2, Slc9d1, Slco2b1, Slirp, Slit1, Smad1, Smad2, Smad3, Smad7, Smarcc2, Smarce1, Smc1b, Smc2, Smc4, Smdt1, Smg1,
Smg5, Smim1, Smim11, Smim23, Smim30, Smim35, Smim7, Smim8, Smox, Smpd1, Smu1, Smyd4, Smyd5, Snap29, Snap91, Snapc3, Sncb, Snhg16, Snrk, Snrnp25, Snrnp27, Snrnp40, Snrnp48, Snrpa, Snrpb,
Snrpe, Snrpg, Sntg1, Snupn, Snx12, Snx16, Snx17, Snx19, Snx25, Snx29, Snx32, Snx5, Snx9, Socs5, Sod2, Son, Sorcs2, Sort1, Sostdc1, Sowahb, Sox11, Sox15, Sp2, Sp5, Sp6,
Spart, Spata1, Spata13, Spata2, Spata31e2, Spata6l, Spats2l, Spcs1, Spdl1, Spesp1, Spg7, Sphk2, Spic, Spice1, Spint1, Spint2, Spmap2, Spmip10, Spmip7, Spmip8, Spns1, Spout1, Sppl2b, Spr, Spred1,
Spred2, Sprtn, Spry4, Spsb3, Spta1, Sptb, Sptbn1, Sptbn4, Sptlc1, Sqle, Sra1, Srbd1, Srebf2, Srek1ip1, Sri, Srl, Srp68, Srp9, Srpk2, Srrm2, Srsf11, Srsf2, Srsf7, Srsf9, Ss18l1,
Ssb, Ssbp3, Ssna1, Ssr3, St3gal6, St6galnac2, St6galnac6, St7l, St8sia1, Stag3, Stam, Stam2, Stap2, Star, Stard10, Stard13, Stard3, Stard4, Stard6, Stard7, Stat3, Stau1, Stau2, Steap2, Stip1,
Stk11, Stk17b, Stoml2, Stox2, Stpg1, Strada, Stradb, Strbp, Stx11, Stx12, Stxbp6, Styxl1, Sulf2, Sult1a1, Sun2, Supt16, Supt3, Supt7l, Surf1, Surf2, Surf4, Susd1, Susd2, Susd3, Sv2b,
Svep1, Svil, Syce1, Sycp3, Syde2, Synj2, Synpr, Sypl1, Syt10, Syt11, Syt12, Syt5, Syvn1, Szt2, T, Taar7b, Tab2, Tac1, Tacc3, Tada1, Tada3, Taf4, Taf4b, Taf7l2, Tafa3,
Tafa5, Tagln2, Tal1, Tapt1, Tarbp1, Tars3, Tasp1, Tatdn1, Tatdn2, Tatdn3, Tbc1d1, Tbc1d10a, Tbc1d13, Tbc1d15, Tbc1d22a, Tbc1d4, Tbcb, Tbccd1, Tbkbp1, Tbl1xr1, Tbp, Tbx15, Tbx2, Tc2n, Tceanc2,
Tcf12, Tcf4, Tcf7l2, Tcl1, Tcp1, Tcta, Tcte2, Tctn1, Tdg, Tdrd12, Tdrd5, Tdrp, Tead2, Teddm2, Tek, Tenm3, Tent4a, Tent4b, Tep1, Tepsin, Terb1, Terf2ip, Tert, Tesc, Tet2,
Tet3, Tex19.2, Tex2, Tex264, Tex29, Tex30, Tex9, Tfam, Tfap2b, Tfap4, Tfdp1, Tfdp2, Tfrc, Tgfb2, Tgif1, Tgoln1, Thap1, Them4, Thnsl1, Thoc1, Thoc2l, Thoc3, Thra, Thrap3, Thrb,
Ticam2, Timm10, Timm22, Timm23, Timm8b, Timp2, Tiparp, Tjp1, Tkt, Tlcd3a, Tle1, Tle6, Tm2d1, Tm9sf1, Tmbim6, Tmcc1, Tmcc2, Tmco4, Tmed4, Tmeff2, Tmem106b, Tmem106c, Tmem109, Tmem11, Tmem116,
Tmem120a, Tmem126a, Tmem129, Tmem131, Tmem132e, Tmem135, Tmem138, Tmem147, Tmem170, Tmem170b, Tmem179, Tmem184c, Tmem203, Tmem214, Tmem222, Tmem229a, Tmem229b, Tmem237, Tmem242, Tmem248, Tmem263, Tmem265, Tmem267, Tmem271rt, Tmem38a,
Tmem38b, Tmem44, Tmem45a, Tmem51, Tmem53, Tmem59, Tmem62, Tmem63a, Tmem68, Tmem87b, Tmem97, Tmod2, Tmpo, Tmub2, Tmx3, Tnfaip1, Tnfaip3, Tnfrsf18, Tnip1, Tnk2, Tnks2, Tnpo1, Tnrc18, Tnrc6b, Tob1,
Togaram1, Tollip, Tomm22, Tomm70a, Top3a, Top3b, Tor1aip1, Tor1aip2, Tor2a, Tox, Tox2, Tox3, Tox4, Tpgs1, Tph1, Tpk1, Tpm1, Tpm3, Tpp2, Tpr, Tpra1, Tprg1l, Trabd2b, Tradd, Traip,
Tram1, Trank1, Trappc11, Trappc13, Trappc2, Trappc2b, Trappc6b, Trbv13-3, Trhde, Trim11, Trim13, Trim2, Trim23, Trim28, Trim32, Trim34a, Trim36, Trim44, Trim46, Trim47, Trim69, Trim9, Triobp, Trip12, Trmo,
Trmt13, Trmt5, Trmt6, Trmt9b, Trnp1, Trp53bp2, Trp53rkb, Trpa1, Trpc4ap, Trpm1, Trpm3, Trpm8, Trps1, Trpv5, Tsc1, Tsc22d2, Tsen54, Tsfm, Tsg101, Tshr, Tsku, Tsn, Tsnaxip1, Tspan31, Tspan32,
Tspan4, Tspan5, Tspyl3, Ttc14, Ttc33, Ttc39d, Ttc41, Ttc7, Ttc8, Ttf1, Tti1, Tti2, Ttk, Ttll10, Tuba3a, Tubb3, Tubgcp2, Tubgcp3, Tubgcp4, Tulp2, Tusc3, Tut1, Tut4, Twf2, Txndc11,
Txndc16, Txndc17, Txndc8, Txnip, Txnl4a, Txnl4b, Tyw1, Uaca, Uap1l1, Uba5, Uba52, Ubac1, Ubac2, Ubb, Ubc, Ube2d1, Ube2d2a, Ube2d2b, Ube2f, Ube2j1, Ube2l6, Ube2n, Ube2q1, Ube2t, Ube2w,
Ube3a, Ubl3, Ubl5, Ubn1, Ubn2, Ubp1, Ubqln2, Ubqln4, Ubr2, Ubr3, Ubr4, Ubxn4, Uck1, Uck2, Uckl1, Ufsp2, Uggt2, Uhmk1, Ulk2, Ulk4, Umad1, Unc119, Unc13a, Unc13b, Unc50,
Unc5a, Unc5d, Unk, Uox, Upf3a, Uqcrh, Urah, Urb1, Uri1, Urm1, Urod, Uros, Usb1, Use1, Uso1, Usp10, Usp19, Usp3, Usp36, Usp37, Usp4, Usp40, Usp43, Usp45, Usp46,
Usp48, Usp49, Usp5, Usp50, Usp53, Usp6nl, Uspl1, Utp14a, Utp18, Utp25, Uxs1, Vamp1, Vangl2, Vcf1, Vcpkmt, Vdac2, Vdr, Vegfb, Vezt, Vgf, Vgll4, Vipr2, Virma, Vkorc1l1, Vma21,
Vma22, Vmac, Vmn2r8, Vmp1, Vopp1, Vps13d, Vps25, Vps37a, Vps4a, Vps4b, Vps53, Vps72, Vps8, Vps9d1, Vti1a, Vwa5b2, Wac, Wapl, Wars1, Wasf2, Wbp11, Wdfy1, Wdr17, Wdr25, Wdr26,
Wdr37, Wdr38, Wdr41, Wdr5b, Wdr73, Wdr81, Wdr91, Wdr95, Wfdc10, Wfikkn2, Whrn, Wipf1, Wipf2, Wls, Wnk1, Wnk2, Wnt2b, Wnt3, Wnt3a, Wnt5a, Wnt7a, Wrap53, Wsb1, Wtap, Wtip,
Xiap, Xpc, Xpnpep1, Xpr1, Xrcc4, Xrcc6, Xrn1, Xtbd1, Xylb, Ydjc, Yipf2, Yjefn3, Yju2b, Ylpm1, Yme1l1, Ypel5, Yrdc, Ythdc1, Ythdf2, Ywhaq, Ywhaz, Yy2, Zbed3, Zbtb18, Zbtb2,
Zbtb24, Zbtb3, Zbtb34, Zbtb38, Zbtb40, Zbtb42, Zbtb45, Zbtb5, Zbtb7b, Zbtb7c, Zc3h10, Zc3h3, Zc3h7a, Zc3hav1, Zcchc14, Zcchc17, Zcchc2, Zcchc7, Zcwpw1, Zdhhc16, Zdhhc19, Zdhhc24, Zdhhc3, Zdhhc4, Zdhhc5,
Zdhhc7, Zeb2, Zfand2a, Zfand2b, Zfand3, Zfand5, Zfp101, Zfp141, Zfp202, Zfp24, Zfp251, Zfp26, Zfp27, Zfp276, Zfp280d, Zfp286, Zfp287, Zfp329, Zfp335, Zfp36l2, Zfp385c, Zfp414, Zfp422, Zfp449, Zfp454,
Zfp457, Zfp462, Zfp472, Zfp518a, Zfp536, Zfp560, Zfp580, Zfp583, Zfp597, Zfp607b, Zfp609, Zfp612, Zfp617, Zfp618, Zfp62, Zfp623, Zfp637, Zfp639, Zfp664, Zfp667, Zfp68, Zfp703, Zfp709, Zfp740, Zfp747,
Zfp758, Zfp760, Zfp786, Zfp787, Zfp788, Zfp799, Zfp82, Zfp825, Zfp827, Zfp846, Zfp866, Zfp87, Zfp874b, Zfp9, Zfp91, Zfp94, Zfp943, Zfp953, Zfp954, Zfp957, Zfp961, Zfp963, Zfp977, Zfp998, Zfpm1,
Zfr, Zfyve16, Zgpat, Zhx1, Zic4, Zkscan1, Zkscan2, Zkscan4, Zkscan6, Zmym2, Zmym6, Zmynd12, Zmynd8, Znhit1, Znrf1, Znrf2, Zp2, Zpr1, Zranb1, Zranb2, Zrsr2-ps1, Zscan21, Zscan22, Zscan25, Zscan29,
Zup1, Zwilch, Zzef1
